Compound: PD179179
Species: Homo sapiens
Database: Probes & Drugs

Targets (5):
- SNCA (synuclein alpha): biochemical pActivity 5.96
- XDH (xanthine dehydrogenase): biochemical pActivity 5.52
- ARG1 (arginase 1): biochemical pActivity 4.04
- TERT (telomerase reverse transcriptase): cellular pActivity 5.77
- MAPT (microtubule associated protein tau): biochemical pActivity 4.67
